TBP (part 2 of 4)
Homo sapiens, Harmonizome dataset ENCODE Transcription Factor Targets

TATA box binding protein. Initiation of transcription by RNA polymerase II requires the activities of more than 70 polypeptides. The protein that coordinates these activities is transcription factor IID (TFIID), which binds to the core promoter to position the polymerase properly, serves as the scaffold for assembly of the remainder of the transcription complex, and acts as a channel for regulatory signals. TFIID is composed of the TATA-binding protein (TBP) and a group of evolutionarily conserved proteins known as TBP-associated factors or TAFs. TAFs may participate in basal transcription, serve as coactivators, function in promoter recognition or modify general transcription factors (GTFs) to facilitate complex assembly and transcription initiation. This gene encodes TBP, the TATA-binding protein. A distinctive feature of TBP is a long string of glutamines in the N-terminus. This region of the protein modulates the DNA binding activity of the C terminus, and modulation of DNA binding affects the rate of transcription complex formation and initiation of transcription. The number of CAG repeats encoding the polyglutamine tract is usually 32-39, and expansion of the number of repeats increases the length of the polyglutamine string and is associated with spinocerebellar ataxia 17, a neurodegenerative disorder classified as a polyglutamine disease. Two transcript variants encoding different isoforms have been found for this gene. [provided by RefSeq, Feb 2010] (NCBI Entrez Gene Database, 6908)

Link: http://www.ncbi.nlm.nih.gov/gene/6908
Set type: transcription factor
Association: target gene-transcription factor associations by binding of transcription factor near transcription start site of gene
Measurement: transcription factor DNA-binding by ChIP-seq

Genes, continued:
HMOX1 CBX3 COMMD1 HNRNPU KLHL31 CRLF2 KIFC3 SIRAL2 ATP2C1 MAPK1 ITCH BRINP3 DCBLD1 BTN2A3P COQ9 DOC2B ADK HPGD BAP1 MEOX2 KBTBD11 DIXDC1 HAUS6 RUBCNL ANO1
FPGT DGKZ DNASE1L2 CLVS1 MIER2 HDIP1 CACNA1E CDH6 PAFAH2 MFSD6 KIF23 HAPLN1 CCNH GOLGA1 HRH1 LONRF3 NKIRAS1 MEIS1 GATA6 EID1 NDUFS8 NDUFB7 CIPC CIMAP2 LMTK1
CNNM2 DEPDC1 MIR3180-5 LOC644145 COL5A1 FXR2 GON4L MSI2 ACSF3 KCNA7 CFAP43 C6orf120 IRGQ MAGOH MRPL3 CRYBA4 PLA2G12B KIDINS220 CARD8 CENPV NEK11 COL2A1 AHSA1 MYL4 CDK9
IL1R1 CHST2 LOC220729 MAGEC2 HGSNAT CYB5R2 PIM2 C5orf52 ORC3 CR1 CSNK2A2 PICSAR ECSIT MRPL9 NDUFAF5 NR1I3 DACT2 PMS2P1 NHEJ1 AP1B1P1 FAM20B FBL LINC00324 MIR3143 MCRIP2
PLIN4 GNRHR2 IGF1R RIOX1 KRT18 CPSF6 IFT57 PRIMPOL GPRIN3 CCR5 HOXD10 OASL PHF23 ERMAP PLAAT5 LINC02872 APC WASHC2C ESPN CACNB2 GPBP1 CCDC14 GLS NSUN5 CTDNEP1
GJB5 MIR933 MGC72080 KIF26B PERP ASGR1 ACOT4 MIR320E P4HTM CDC14B FGB PC LOC284865 DUSP23 IKZF4 CEBPZ GTF2IRD1 FH MIR1225 CRHBP NAPG MAST1 AZIN2 FKBP11 ODR4
ABCC1 MEN1 CAPN12 PDAP1 MIR3918 CLPB COLEC11 ITGAL CDH4 NACC1 CEP57L1 IDUA LINC02210 NIPAL2 MPHOSPH8 DLEU1 ISL1 PFKFB4 ADD3 LAMB1 CUL2 HERC2P2 FN3KRP GSTT2 AK4
IMMP2L PPM1A BEND6 MUTYH PDIK1L CAMP BLNK NPNT PDE4DIP GRM7 MORN2 GPANK1 AGTR1 ACAT1 MYL11 GPR137C COPS2 PLPP2 HEXIM2 DBT EYA2 MIR4453 CCDC13 APOL1 NBPF1
ENKD1 KIAA0930 CYTH1 GSG1 H2BC13 FBXL8 INTS5 LOC100505658 POMZP3 CLTCL1 MIR1324 CARNS1 HIBADH GRIK3 HOTAIR LINC00239 CEP126 F11 ANPEP ASB2 CAMK1D ENOX2 PAAF1 NR2F2 CACNG8
C11orf68 KIAA1958 PABPC1 MMP28 ARHGAP20 CHORDC1 CHPF GALNS NDUFA2 KLF8 CYP4F12 PRKCH GTF2H1 NRBP2 DHRS9 LOC728024 LRAT DTWD1 ABCF3 SACK1B IPO13 CRTC1 CFAP74 PKP4 CSHL1
GPR39 GNG11 HERPUD2 DDX1 MT1F BCL2 PROX2 CHD8 PLXNC1 FEM1C MCM7 PCDH7 CST6 BTBD2 BMP8A BBLN ATP6V0CP3 ACSS3 ERC2 DDIT4L GRM1 MIR1469 FBXO32 FAM135A NDRG4
BCAN ERMP1 SACK1E IZUMO2 CD80 FBXO47 NRP1 HNRNPA1 PHLDB1 NFIA CAMKK1 HNRNPLL CAB39 HOXA11 POLN PLEKHG7 PEX19 EFHD1 CCDC116 DNAH1 AHDC1 CPB2 PIGU NLRP14 SNU13
LMBRD2 DDX17 EXOSC1 PCDH8 HGD CHRNB1 NCDN NEDD4 ADNP2 PGAM1 FCGR1A ONECUT2 FAM174A MIR3613 DSCR4 GNA15 ATP7A PMVK CCDC102A HSBP1L1 CKM DNAJB12 POTEF GABPB2 MOCS3
GIMAP6 KLHL26 ABCG8 CA14 HELZ MREG RIMOC1 MON1B CUL1 INSM2 FAM8A1 CARTPT MIR3191 ISL2 LONRF2 LGALS1 NLK H3C6 JAK2 EOMES KCNK6 KCNE5 GPALPP1 FHIP2A CSMD3
NRG3 MIR194-1 NBR2 H4C5 KLK10 GRAMD2B DMRT2 CA3 ANGEL2 GRWD1 ALG8 EIF2B2 DELE1 GDF10 ACTA2 CHST1 ATF4 NCF2 COL7A1 NIPSNAP1 MIR3665 PLA2G3 H2BC27P COMMD2 CNTFR
ABAT MIR4647 MIR4734 ECE1 KANSL1L ARHGEF12 PRDX2 KLHDC7A PHF21A MOGAT2 DHRS1 PDIA6 AIFM2 ISY1-RAB43 CSDE1 LRRFIP1 DLEU7 NR0B2 GTF2F2 AURKB CHMP3 ASXL1 PHLPP1 CTNNAL1 MIR4522
MIER3 CABP1 FA2H MIR10A ACHE DEAF1 DCAF4L2 HEY2 PEX12 PKD2L2 MIR130B ARHGEF1 EBF2 DRC9 NECAB1 LHX9 SLC75A1 CDH24 MNAT1 ARHGEF2 NHP2 ACADS OXT PRPF38B KIF4A
PHYHIP FADS3 H3P6 GPX1 AFF2 BATF TAFA3 NXPH2 FAM81B CALHM2 DHFR2 CCNC PWWP3B MTFR2 NUMBL IGHMBP2 PLEKHA4 NCKIPSD CCDC82 DRC8 PLXNB1 NAPRT CAPZA1 GJA1 CCN3
MNT NAP1L6P MCOLN2 PDCD6IP AMDHD1 ATOSB CCDC184 LOC389247 GTF2H3 ATXN7 MAP4K3 CYP26A1 NCOR1 AGGF1 ITPKB MIR3622A AGFG1 CTU1 PKD1 ANKAR GSKIP ASCL1 MIR326 KLF6 PLCB1
KDELR3 DENND4B CIAO2B PIERCE2 HSPB2-C11orf52 IFT43 CACNB3 CDC20 CCDC40 AIMP2 BACC1 PIGV CYBB MPG ACBD3 HVCN1 NCOA1 HBE1 MYO7A FBXO31 KIF6 MEX3C DDI2 APLNR TLCD3A
PRKAB2 FURIN HMGXB4 LOC284837 CRISPLD2 CXCL10 ANP32B NUDT1 GRINA AHCYL1 GRAP PPP1R2 ERH AZI2 PNKP ATP2A2 BRD9 ESCO2 NOXO1 AASDH DUS1L MAP3K7 FOXC1 MIR4458 IRAK1BP1
GALK2 LINC00240 KDM2B CRNDE HINT3 COA6 PCDHB3 GMPS PCDHGC4 MTMR1 HSCB DUSP12 ASGR2 NKX2-5 NDUFA12 PCIF1 MAP7 MRPL54 LMTK3 FBXW5 POLR2J4 MIR9-2 CLEC4A DOCK2 MIR4766
ARID2 CCDC71L GRK3 FAM66C PLEKHM1 LMTK2 MOSPD1 CHCHD5 KL MGARP MPZL1 CRYBB2P1 ACTB MAP2K1 KCNT1 C8orf44 HSPA5 PITPNA ADRA1D CSF3 KRABD3 AP5Z1 CAPS2 DMKN INTU
PFDN1 MSI1 CMTR2 RTL8B TSLIG2 GPX4 KMT2D PHF19 ABI1 KCNJ3 BTG1 FUCA2 NUCKS1 ZBED11 AARD CC2D2B CHRM4 ARFIP1 INPP5D ESRP1 BICD2 PANK4 CHURC1 MIR3663 FBXW4
CFLAR-AS1 CD70 CKLF-CMTM1 MS4A7 LRP12 CARM1 NMD3 COMMD4 LRIG2 H2AZ2 GIPC2 BABAM1 MAD2L2 CTTN GTF3C3 KRTAP21-3 CFAP36 DACT3 BMP2K NDRG3 MYC MIR3654 GABRA2 HACD1 DENND10
EHD4 COMMD3 PODXL HPD NUPR2 ABHD14B FBN2 MYOCD ANKRD20A5P CSRP1 EBF3 PVALEF ATP5F1C FSIP2 PIGO NFU1 PHF20 PACS1 PDIA4 POLR2A CCDC47 PPIL2 LIN54 ZNG1E MIR3154
GET3 GATAD2B PLA2G1B HYCC1 ANKRD46 MIA2 B3GALNT1 ADGRG6 OTX2 ESYT2 GIMAP8 ICOSLG CNPPD1 MAP7D2 GLOD4 FBXO6 PRMT1 KCTD12 NPM2 INSL5 LOC100507501 EFEMP2 NDUFAF4 P2RX4 HMCN1
KLRD1 DERA PRKAA2 ATP6AP2 NME2 PRKAB1 DIAPH2 NDUFB9 ARGLU1 CHGB LIG3 FJX1 P2RY11 MANSC1 CFHR1 FAM227B CYB5D2 CASKIN1 RPP38-DT IDE EFR3B CASD1 CARD19 CCDC169 LGALS14
CKB ITPA FBN3 MORC4 C6orf89 COPZ1 NCBP2 BLTP2 HBA1 IL5RA CCDC152 BACH1 HDAC5 CYRIB INTS9 INTS2 C19orf12 MED22 DPY19L1 ATG13 ACVRL1 GAS2 PARP12 KDM4C MRPL24
GNAS HEXA PCNX2 HAT1 ITGAD ESD CDC40 ONECUT1 ARMC8 BAG4 MAP6 DUSP9 CCDC93 PLEKHO1 CHST6 OSBPL11 MMP24 LLGL2 ATP2C2 LOC284798 PES1 ASPSCR1 DDX49 CHML BRMS1
HTR5A ABHD17A KAZN EIF2A FKBP1A-SDCBP2 ARHGAP5 IL21R C1orf198 ARRDC4 OTX1 IL4I1 LOC389033 ADIPOR1 TAMALIN MLYCD CRABP2 BRF1 FHL3 BAALC-AS2 HEXD ANKRD36BP2 ENDOD1 DLST DYRK1A LOC100287042
MIDEAS LOC440028 BACE2 PIKFYVE CCSAP PCDH1 CMBL GOT1 NTF4 NUFIP2 MEGF10 NHLH2 FGFBP1 ATXN1 PCBD2 ERCC8 IGF2BP1 BASP1 DDX20 CLPX LINC01549 ARL5C FGF7 LRP4 ABCA8
MGA CSPP1 ERMN CGAS ACADVL KHDRBS2 CARS1 EEF1AKMT1 LBR FCHO1 LOC100630923 ADAMTS16 CHFR ECHDC3 APBB1IP CADPS2 DHX40 ACP6 POT1 HLA-DQB1 POU6F1 FAM120C NIFK PIGF NSRP1
CCDC24 RACK1 LOC113230 BMPR2 FASN FAAH2 CREG2 H2AC15 GBA1LP MRPS34 P2RX6 LMF2 JAK1 DHODH KCNK5 KPNB1 TLE5 CAMTA1 NR1H2 COG7 ANLN ATP1B2 METTL18 EFCAB12 ARHGEF9
IL1A ATP6V0D1 MIR4710 CDH8 MASP2 HOXA11-AS PACSIN1 NHSL1-AS1 CHST11 EFNB1 DIAPH1 AFMID DDX25 IGF1 RTL8A NUDT13 ATXN7L2 VCF2 LOC81691 CORO1C PREX1 DEFB133 CHCHD7 ARRDC3 PCMT1
MAK ARHGAP17 BARX2 CAPRIN2 NFKB2 DHPS DNAJC1 MXI1 PRDM13 ING3 MPP3 BCHE C3AR1 ELN ACTBL2 INHBE MAP3K1 BPHL H2BC11 CEP20 GPX2 NOL9 PDXK PRKCI GTF3C1
LRRK1 AGTRAP NRK CACNA2D1 MSTO2P DCAF8 CRYZ PRELID1 ARMH4 C17orf100 ADARB2-AS1 ADCY10 EME1 MIR92B ACER2 EGF MOGAT1 BCAT1 ERRFI1 BRICD5 IGSF22 ANKRD20A2P MMAB NEK10 MACROD1
PHOSPHO2 PAMR1 ADAT1 BOLA2 CARINH OPCML MAGT1 APPBP2 MSRB3 PARD6B CYP39A1 QNG1 ARHGAP4 CORO1B H2BC15 ATR AKAP11 MGC16275 EXOSC8 GLIPR1L2 CLIC6 PRH1-PRR4 CA4 PFDN5 LEKR1
SHISAL2A POU2AF3 DNAJC9-AS1 PAX6 APOC1 EEF1A1 KLF7 GPHN ISG20L2 AR MINDY2 CMIP HNRNPDL AKR1C1 AMFR MIR124-1 CNPY4 MORC2-AS1 INSIG1 CHAC2 MRPL58 ACSL1 ANAPC4 PPP1R42 NUDT9
LOC646762 NLRC3 CELF4 NTRK2 PPARA ACCS XTBD1 ABRAXAS2 KPTN MTMR9 LIN7A EXOC3L1 PIGW ARID5B MBOAT7 GYG2 CIDEA PDK2 ERCC6 DQX1 LOC728743 TMEM277P DOCK9 DLL1 CSTPP1
FGFR4 HTATIP2 ELK4 HLA-G MAP2K2 MACC1 LOC645434 LINC02693 FNDC11 PPAN GPM6A MTHFD2 POLR2J2 MCFD2 POLR3GL MIR451B OFD1 MTX1 IL12B MIR4461 IRAK4 P2RY12 HOXD3 ARV1 NASP
MCCC1 NPHP3-AS1 JMJD4 NDUFC2 CLEC10A CREBRF ESRRG UQCC4 AHCTF1 NRCAM LINC00111 FBLL1 CDC34 FLYWCH1 PDE7A PAXX HMCES CCDC163 NOS1AP ELP5 OLFML2A PCK2 FTCDNL1 LOC728752 LOC100652770
MOAP1 HIVEP2 PPP2R5A IL22RA2 CLP1 ARAP3 HIBCH INCENP DDX51 IFIT3 DIS3L2 LOC148709 FGFR3 JARID2 MND1 CTSE CGA CSN3 MTR PIMREG MOSPD2 H1-5 MGLL HSD17B14 AVPR1B
HSPA1L DHRS7 MAGEE1 IFT74 NLRC4 NEMF OCA2 NCOA6 E2F6 ANG GBF1 FBXL2 POLR2H ACTR1A HECW1 NRM H2AC6 MOB3B BOK PGAP1 ARPC4-TTLL3 NKAPD1 FSTL4 HOMER1 EMSY
COX7B MSX2P1 MIR4677 MESP1 FAM222B PKNOX2 POP5 MIR564 LATS1 ARHGEF17 CFAP44 CPNE3 LMBR1 NEO1 PARVB LOC100506801 PCYOX1 IDS METRN LOC100335030 DUT AP2A2 CCNO LOC400940 MTHFR
GPR107 FHIP2B BOLL PRORSD1P PRORP CERS6 DIRAS1 CAMSAP2 CIRBP-AS1 LOC100130417 EPAS1 EIF3F LOC152225 GAP43 PREPL HCFC1R1 LOC283299 COA8 CDCA2 AZGP1 TMEM121B HES5 KLF16 BCDIN3D GABPB1-IT1
GPR108 AP1S3 ABHD6 HPS4 MAT2A CDX1 C4orf46 PCDHB16 CAPN15 ABHD3 AHCYL2 CLNK MRPL41 PRC1 NAXD NSMCE2 FEN1 ARHGAP27 MMP16 EPCIP-AS1 LRRTM4 ANKRD44 LOC728613 NAPEPLD AGTPBP1
MIR3184 MAB21L1 CDK14 C1orf115 CCDC9 ATP5MF-PTCD1 NCAM2 MIR3153 EEF1DP3 ARID4B CMC2 HLX OPRPN MXD3 ITGA2B LY6K RIPOR2 LINC00052 PRKCSH ANKRD63 HSP90AB1 CD74 CECR3 LDHD CCNI
MIR3190 MSANTD1 NAP1L5 CXADR MIR4500HG KDM4D EFCAB6 CNTN6 INAVA COPS5 CRIM1 GNA12 DNAAF4-CCPG1 ARHGAP8 ALKBH1 DCTN3 CEBPD ESRRA C11orf96 DLGAP1 ATAD2B NAA40 AMOT AKAP5 MELTF
FSTL1 FERRY3 CBLC PARP10 LRRC59 NCALD OSGEP KCNH2 EDEM3 DNAH3 GSDMD AKIRIN2 FPGT-TNNI3K CENPL GBX2 ADORA2B MBLAC1 BRD10 CNR2 LCAT MCTS2 DEK JUP IGFLR1 MLLT1
FLJ13224 CEMIP CLEC2L CFAP210 IP6K2 ADAMTS3 LETM1 DZIP1L GSAP GRIN2C PIH1D1 POU2AF2 KLHL9 EIF2S3 FPR3 NR2C2AP H2AC1 MMRN2 B3GNT2 HMGN1 HHIPL2 CLN6 PLEKHH3 ABHD1 PEX5L
EOLA2 OAF DDX59 APOL2 AADACL3 OSR2 CREB3 MIR4479 FOXP4 MIR3646 MYPOP ADCY9 COG8 GRM3 CPT2 ACSL6 MRGPRF POGK KCNMA1 FRAS1 ID3 CHDH CLEC14A NUP98 GSPT2
PLEKHN1 CENPT NAA38 AP1AR BCAP31 CHCHD10 LRSAM1 P4HA3 CLCN7 LMBRD1 EDNRA CCR7 MIR4521 CPEB2 KBTBD3 LOC100505715 CEP83 NUDT2 GTF2IRD2 PCF11 CXCL1 BTF3 MYRF LOC93622 KAT2A
FLT1 FEZ2 NFE2L2 NOTCH2NLA CELSR2 LOC339807 DERL1 RESF1 MAU2 NCOA4 ARPC1B GTPBP1 PCDHGC3 LDLRAD1 NRBP1 GNE IFTAP FKBP7 OMA1 ABHD2 LRP1B CRIPT COL19A1 CEP104 PAGE5
LAT2 GPSM2 NAPSB OCSTAMP PACS2 MRPS26 ABL1 AARSD1 PCDH17 MIR4449 CSRNP2 RIPOR3 ACVR1C EAPP HCG25 CCT8 CELA2B ASCC3 GPAA1 NEURL2 DDT MSL3B EML1 DDRGK1 GEM
LRRC40 KLHL12 HNRNPA1L2 CEPT1 GIMAP3P PAF1 CORO7 PLK1 MAML1 SMIM26 ATP5ME DACH1 FXYD3 CREB3L4 MTERF3 LINC00092 C1QL2 OGG1 CLDN5 COQ8A CCNL2 POLR1D HMGB3 DLG4 FAM135B
MSH2 MUC2 B3GNT8 GMPPA PIAS4 BSN CNTROB MIR4733 GOSR2 CRYGC PPIL3 EMG1 CFAP96 LPIN2 PPP3R1 CRH MIR3165 HSPE1 KRABD4 IRF2BPL NKX3-2 LRIG1 CCDC80 PPP1R13B PALM3
ICAM2 RHEX METTL4 COX6B2 GSDME GCA ADCY8 G6PD CRACR2B DAXX IBTK MIR3197 DYNC1H1 MIR200C CASP10 ETV2 CRHR2 PRKCE PLEKHA6 GATA5 ARMCX4 MIR150 ESYT1 CCDC86 A1CF
PPFIA3 PCDH19 OSTC POLR2J AVPR2 NEK9 TIMM29 FMNL2 PMM2 ARFRP1 AKT1 NOP2 NSA2 NXPH3 CBFB MAP1LC3C EIF2AK4 LOC155060 PCDH18 CDKL2 FDX1 C1orf159 HECA CD200R1 PLEKHO2
MIR4426 LARP6 MGST3 NOD2 CNTN2 LILRB1 FLVCR1 GNB3 CHKA GPRASP2 HNRNPUL1 CHP1 ANKFY1 KIFC2 POLR2G BTBD17 KIF17 COLGALT2 LIN28B GREM1 GTSF1 FBXL21P PEX7 C2orf72 ANKRD12
DNAJC21 GNMT CTNNA1 ERCC6L2-AS1 MIR1229 CNOT6L IRF3 CHAMP1 CNOT2 CHURC1-FNTB KLHL23 MVB12B PNP AK5 MLH1 CSTF2T LINC02913 BCAR3 ANO10 CLK1 NFATC2 RBIS OPLAH PARS2 NACAD
GDPD3 H2BC14 CDX4 CA5A MAX PIGN GALNT3 HNRNPL PHKA1 CANT1 PNCK MST1P2 LIMK1 ENY2 ATP5F1A GTF2E2 ACO1 PFAS MARK3 ANKK1 FKBP10 FAM162B CILP2 PPIP5K2 DAZAP1
EEIG2 DDHD2 STUM MYO1B MIR3675 PDGFA INTS1 MATK DEPDC1B ASIC1 LOC391322 ALX1 PCGF2 DAPP1 LDB1 LOC100126784 MTFR1 PAWR HNRNPA2B1 GDF9 EMC7 HTR2A ADAMTS2 GPATCH2 SLEAR
MARS2 MAOB ARPC3 KIAA1217 MTCP1 DTX1 PPM1K NCLN PCP4L1 C3orf38 GRIN2D PGGHG CSF2RB ERN1 GCLM CYREN PCSK5 EPM2A MIR153-1 FAM110A MAML2 KANK4 PLK3 ZNF22-AS1 GPR35
A2M EPB41 ARIH2OS ELF1 NKX1-2 NPC2 NUB1 ASF1A DSEL AP2B1 MEOX1 ARPIN MPHOSPH9 PCCB KLHL10 DUSP13B CAVIN3 ATP8A2 EWSR1 ENAH ELOVL2 MIR199B CEP152 ATP5PB GUSBP1
MICU3 BRPF3 FGFRL1 ANKRD36B BHMT2 FAM220A MIR4727 C11orf87 B3GNT3 CFAP52 GTF3C6 PCMTD1 CBY1 C1QBP MUL1 DGKE ANGPTL2 AP1M1 ADGRF4 PARP1 NARS1 HP1BP3 INTS11 LOC100288069 DMRTC2
BAZ1B FKBPL MIOS CENPH PGS1 INSIG2 DCTD DOC2A GPR3 HESX1 LIPA CREBL2 ITSN2 HNRNPC DUSP10 MAP3K19 HOXC13 MED20 HDAC10 LPL GTF3C2 CHMP2B NUP43 IGSF8 MIR4795
HSPH1 CTSF KBTBD8 MOB4 LPAR4 CACNB1 CYP4B1 DHX29 SINHCAF NT5C3B INA LTC4S IZUMO1 NPR2 CPS1 MFSD8 ACTR3C HNF1A-AS1 GPR137B PRNP CLIC2 LOC642852 CEP78 PDZD4 OVOL2
LENG9 CHRNE CHUK G0S2 HIRA TSLIG3C LOC100506844 BNIP2 DENND1B PRPF19 MIR4466 PDGFRL CLEC12A ITM2A NFX1 POMP ARMC2 FADS1 ANKRD17 ANXA9 FAM177A1 POLK MDM4 MFSD2A ACTR1B
MIR3913-1 IFRD1 PRPF3 GAL3ST2 FAM184A ADAM5 ALDH1L1 CASS4 COG2 FOXO3 COMMD5 GATD1 FAM186A MED8 MIR17HG DNAJC2 LIN52 NR5A2 KCTD16 NOM1 BRD1 FUT9 CCDC59 DYNLRB1 C1orf116
ANXA11 PABPC5 MIR935 MLLT3 FANCM CORO6 SLX9 HELT GULP1 CKAP4 LOC648691 ECH1 NRIP3 ENTPD6 MAPK9 CLEC1A DNTTIP1 ATP1B1 CAPN7 HILPDA NDRG1 DNPH1 FIRRM CENPK IFT80
OIP5 CSTF3 BSN-DT KCNK1 COL23A1 MAGI1 PPP1R3C FOCAD MEIG1 CD180 DPEP2 PHTF1 LOC645752 DNASE1L3 ABCG5 PLEKHA2 MIA NID2 KIF18A HOXB1 FCRL1 GAMT FBP2 KDM3B HLA-A
MIR3615 LGR4 CHMP4C MTUS1 ALDH9A1 METTL2B OAS2 CEACAM5 ATP6V0A4 LINC01011 FOXK2 GLYR1 PIK3CD MIR145 MTHFS AGPAT4-IT1 LOC100506804 PPHLN1 FAM86EP PGGT1B ARFGAP1 DDX18 DIPK1A IL12A MIR7-2
C1QTNF1 MT1H PAQR9 MIR3908 CATSPERD LAIR1 LOC648987 NUDT7 BTBD9 COPS7B RIDA PHAX EIF4EBP3 LPCAT3 PGPEP1L LINC01554 CBR3 BMI1 PDLIM4 ACTN1 CCDC62 DES COMT DNAH7 FUT1
IMMP1L B4GALT2 HAUS4 MIR4687 LOC100131655 CPTP ANKMY2 FCF1 KCNC4 BORCS5 GNS KCNH8 MIR1260B NAP1L1 EIF4E2 ARHGEF4 METTL14 MARCHF8 DYDC2 PNISR MAPDA AOAH PRXL2B ATXN2L CRB3
PLP2 ARHGEF7 IL17RA IFIH1 ADSS1 ADARB2 IRX4 KCNC1 FANCG NCF1 NBAS ARHGEF26-AS1 PI4KA DPH2 AMPH CEP120 CROCC HTR7P1 MIR4505 PON3 L1CAM OR51T1 UQCC6 NAXE ANKS3
COL18A1 NPB MIR34C PDRG1 LAMTOR5 COQ4 LOC100499194 FLI1 PPFIA1 NMB LRGUK PIAS3 COMMD9 DNM3 PATJ ALPL DAPK3 C8A NCAPH EIF1AX CCNI2 GNPDA2 MRPS28 ETV7 DHRS4L1
CRYAB ALDH5A1 ERC2-IT1 ALKAL2 HDAC4 GNG3 MIR191 OTUD6B ARHGDIB NUMB GLRX KLHL41 MRPL16 ATL3 PABPC1L PRDM10-DT KAT6B AMZ2 EMC2 FLOT1 GRAMD1B MRPL45P2 CSE1L HIGD1A ALDH1L2
CNKSR1 ACSS1 NKX3-1 BCAS3 DYSF PLEKHG4 ABCC11 CCAR1 PAXIP1 BIRC2 PPM1H CORO7-PAM16 DNAJB11 CEP63 DNAJC4 CPPED1 DPY19L2P3 LAMB3 B3GALT6 CASP8 IVNS1ABP KRT17 PNO1 GTF2E1 POMK
KNTC1 DCAF4 NCAPD2 HYAL3 DMAP1 MBD3 GAA EN2 H6PD NLGN3 HSPA8 ARRB1 IRAK3 HLA-DRB5 CDADC1 EXOC7 H4C4 KIFC1 ASAP2 GID8 MIR143 MAJIN GMEB1 OSBPL2 MIR4695
LOC100289561 CCNP EDRF1 MCOLN3 ORC6 ATP8B3 PREX2 DTNBP1 COL12A1 ABCG2 KATNB1 FIGNL1 FAM219A KPNA6 ACTN3 GRAMD1C MOB3A EMILIN2 OSGIN2 BRCC3 ING2 IRF1 DGAT2 CFL2 BMP5
FABP1 FRMPD1 PLAGL2 FAM117B HM13 PAPSS2 FOXO1 CLDN24 KRAS FOSL1 IP6K1 CD40 MSMO1 MIR4429 ATP5F1E DNASE1L1 DEPDC4 CPA4 ARHGAP11B NFKBIZ GFPT1 NOSIP LIN7B CLEC4GP1 FARS2
MMUT BEND3 FUT4 ARAF AKAP13 LOC256880 DNAJC10 MIR4492 MTG2 MED12L NAA11 PGK1 PRIM2 GPC3 HES1 KHNYN MDN1 MIR3155A DBF4B DISC1 PHKG1 BRF2 PRKCQ CNOT8 ATP5MF
PRKX CBX7 LHFPL2 LINC01558 MIR4707 CHRNA4 PADI2 METTL5 ITGB7 ALPK3 CA11 DAP3 P4HA1 GNAL ESAM NKRF PRDM11 DIP2C LSM2 ANTXR2 ORM1 DTNA B4GALNT1 CST7 INTS12
PGM2 SLC71A3P MARCHF6 PIANP DEFB1 C1orf162 PJVK EFCAB10 PF4 CASC2 GPSM3 MIR149 HHIPL1 NOP14-AS1 OSGEPL1 PQBP1 KLHL25 LDLRAD3 HLA-DMB LSR CTDSPL2 MYADML HPS1 TMEM268 CDON
MADD FZR1 LOC100506469 C20orf173 CXorf38 PDK3 MRAP DPY19L3 GJD3 POLR3K JUND CCNG2 CCT6A LOC399815 FAM221B NOMO1 ECM1 MDGA2 P3H2 ISG15 CCL5 POLQ CLASRP MIR1204 GNA14
IGFBP5 CCDC42 ACAP3 LYPD6 MIR659 MIS18A CLTA LINC00474 IL11 ZNG1C ANAPC1 ARHGAP23 ACER3 FAAP100 MICALL1 MIR1306 PAK3 LGALS8 CPEB1 LITAF FGF4 NREP CHI3L2 PPP4R1 AGPS
LY9 ATM HS6ST1 OR5B21 FAM131A PHF20L1 SAXO6 NOVA1 H3C11 IGDCC3 CASP6 NOVA2 PIP4K2A KCNA1 NUAK2 CFAP184 ECEL1 ACTN2 GP5 GIPC1 NIPBL COL4A6 NUF2 ALDH1B1 CEP295
CTPS2 C4orf33 KNCN MAPK13 EML6 DOP1A C11orf71 AATF NFRKB CDK7 LYNX1 C14orf119 DTWD2 GNB1L ACTR10 MPC2 MIR30C1 MAML3 KLHL22 MYLK H2AC16 CHD6 YJU2 FAM201A ETS1
PIGP KCNN1 CNTLN MIR1292 DCDC2 MIR9-2HG DCAF5 C17orf78 LTN1 CERKL MIR4269 EARS2 KCNT2 PEX39 ZSWIM9 COLGALT1 KLHL15 MACF1 PDCD1 LRRC3C PPP1R37 EVA1A MTPAP MYO19 GADD45G
EPHA7 METTL23 HSD17B11 GLI3 GTF2A2 BCAM HEMK1 GPX3 MAPK6 GBP2 ECHS1 NFATC3 H3C4 ZNF473CR DNAJB5 ARFGEF2 MAP3K10 CLN8 ITGAX BMS1P4 FGD6 HRH3 FBXL5 FBXW4P1 FBXO24
MID1IP1 INPP4B NAPB HS3ST6 METTL3 CBR1 MIR4488 HEXA-AS1 EHBP1 HP LOC149950 CCL4 LOC646999 AKAIN1 OPRD1 GPRASP3 NIPA2 ATP8A1 COL15A1 H2AC11 POM121C ELF5 DDX11 DDX60L CTDSP2
DPEP3 C9orf72 VPS50 MEGF8 CEP170B ABHD17C MCTS1 DAB2 DNASE2 NDUFA13 CASKIN2 MORN1 LYPLAL1 LRRC8A MRPS10 LARP7 CAPN10 CDC42SE1 LRRN2 ORC4 LIAT1 DNAI7 CNPY3 LOC100132215 EMC9
CPSF7 GDF11 COX17 LINC01621 JUN PPM1G BNIP5 LOC728730 LMNB1 MYO18A ME3 NLE1 NKX2-2 HS3ST3B1 NDUFS1 HEPHL1 PCDH9 KASH5 CPNE2 GDF15 ASCL4 LOC388942 LENG1 NEXN MIR4472-2
DEPDC5 DRC7 ETV1 CCDC15 PDE7B OR52B6 AQP9 INTS10 IMPA2 GNA13 GALE MAP7D1 CD96 GUSB LOC100288842 MIR4715 CDA CAPZA2 FBXO5 PPCS MARVELD2 ALKAL1 KPNA7 BCL3 CDR2
ATP6V1H NRDE2 NPAT POFUT1 CARD16 ADM ASIC4 FAM90A1 EIF1 PP2D1 CCDC140 CDX2 ESCO1 MSMB PINX1 GPC5 ACSM3 DDB1 MRPS9 LOC344967 PARL GIT1 ARHGAP12 COASY CRYL1
CHCT1 SPEN-AS1 PIK3R4 BCL2L2 MED21 PAK4 FAAH CDKN2D MIPOL1 ITGA4 ACOT7 MIR548J MAPKAP1 PPP1R21 LSAMP LOC389705 LRRC66 PNPT1 ALOX12 HCG11 FAM162A LOC731424 BEAN1 CISH LRRC73
NPC1L1 INTS6 HLA-DMA ATP5MC2 CIMAP1B PLEKHG3 CYP2U1 MTRR ADAMTS17 LOXL2 HMGN4 DDX23 LINC01465 MRTFB COX7A2L PPP2R5C ADRA2B FOXRED1 ACTR2 KDM5D FERMT3 MED29 LIPH MIR3622B AFG3L1P
AXDND1 MIR561 KIN HIVEP1 MKLN1 MVP ARHGAP30 KLHL35 TWNK CHKB GSN NOP56 EPHA2 ALG6 MCM5 ACOX3 AMER1 HADHA C21orf58 MIR3660 IRX3 CEND1 CLTC HCN2 LOC102288414
MRPL10 COX10 MOK OTOS MAGEH1 EBF1 NAV1 PLXNB2 CYSRT1 AGFG2 ABCB6 NXPE4 MYCBPAP LIMD2 PDGFB ADHFE1 NIBAN1 ADAMTS5 ADAM12 CCDC180 C8orf58 POLA1 CECR2 ARHGAP18 NCF4
APOE MYBL2 JAM2 CIZ1 NUDCD3 EBI3 PEX26 HSDL2 LYST PDZD8 MIF E2F3 PIAS1 PLCD4 EED AMDHD2 CAMK2G PPDPF DHTKD1 LOC375196 MIR378D2 PMPCB PMS2P2 CXCL6 LINC01194
PARVA DMRT3 ARHGEF26 POU2F2 FBXL20 PRICKLE3 CIMIP2A HES2 CNN1 MSANTD4 GTSE1 DNAAF3 CACNA2D2 ITIH1 CDC42EP3 MYADM NME7 ABITRAM MAMLD1 BICDL1 CCDC138 ETV4 CCDC157 PPP1R15B GYPA
GPRC5C HPF1 CLECL1 NQO2 DSE DMXL1 P2RX1 C5orf34 MGC12916 BCO2 NR4A3 FZD4 SACK1F LOC728175 ACAP2 JKAMP BCL9 KCNQ1OT1 INPP5E MATR3 FBXL6 LOC286189 MTAP CYTH4 ANKRD35
C12orf57 ARMC5 MIR4437 DCAF13 BSG MAP1B MROH6 CXXC5 GJC3 TENT5C NEFM USF3 HTR1B CCDC150 ERCC2 IKZF2 AGAP11 LTBP1 DNAJC11 LIMS1 ALDH6A1 CCR10 MIR4536-1 MIR183 MIR4726
FBXO30 PLCL1 ALX4 MGRN1 PKD1L3 DIAPH3 ENDOV EHMT2 IGFBP6 DNAJA2 MBNL1 BROX ANKRD53 EHD2 ARMCX5-GPRASP2 CREBBP AMMECR1 MAB21L2 COQ8B PLXNA3 CDK18 IRF7 B4GALT6 LCNL1 PPP3CA-DT
MEIOB CCDC191 C22orf39 CIBAR1-DT CTDSP1 DTYMK FBXO21 N4BP1 CRCP IQUB CKAP5 COPB2 ADAMTS10 LOH12CR2 PPP1R16A CIAO1 GOLPH3L DNA2 HOMER3 MIR9-1 MFSD2B DAGLB CPNE9 EAF1 CHCHD4
C1orf54 MIR611 FAM217B GLTPD2 DNM1P46 CBX8 AGPAT5 DPYSL3 ASB15 NONO MIR18A CFAP221 PHF8 LOC646626 NKX2-8 NR2C1 FYCO1 SLC61A1 EID3 FGF14 DYNLL2 CD300LG NFXL1 OTUB1 AP1B1
GTPBP6 EEF1A2 EPHA4 BCRP3 NXNL2 MAP2K5 MEMO1 ABLIM2 KCTD9 RIOX2 NXPE2 ATP13A2 H4C9 ELK1 POFUT2 GPR135 FRMD8 PPP1R8 DLX2 CBLL1 ANKIB1 FLJ36000 ARHGAP42 H1-2 HNRNPH1
CEP43 DHX8 PGD ESRG IL2RA KATNAL1 COL4A2 POLRMT CSNK2A1 DHDDS HIC1 KLF4 LMLN HAUS5 HCG4 DSCR9 FAM133B PIP5K1C PDGFRB LIG4 MPV17L2 GFRA2 GALNT11 CREB5 PPP6R1
